microRNA set: HDHD1
Species: Homo sapiens
Database: miEAA, NPInter mature

microRNAs (4):
- hsa-miR-346
- hsa-miR-4458
- hsa-miR-4500
- hsa-miR-98-5p
